Compound: hexachlorophene
Species: Homo sapiens
Database: DSigDB
Evidence: ChEMBL activity

Targets (23):
- CYP3A4 (cytochrome P450 family 3 subfamily A member 4): Potency 15848.9 nM
- USP2 (ubiquitin specific peptidase 2): Potency 5211.9 nM; Potency 3162.3 nM
- MCL1 (MCL1 apoptosis regulator, BCL2 family member): IC50 14833.2 nM
- TSHR (thyroid stimulating hormone receptor): Potency 10000.0 nM
- HSD17B10 (hydroxysteroid 17-beta dehydrogenase 10): Potency 7943.3 nM
- ALOX15 (arachidonate 15-lipoxygenase): Potency 5011.9 nM
- GALK1 (galactokinase 1): Potency 21114.3 nM
- POLB (DNA polymerase beta): Potency 28183.8 nM
- MAPT (microtubule associated protein tau): Potency 19952.6 nM
- HSPA1A; HSPA1B: IC50 19500.0 nM; IC50 19200.0 nM
- KAT2A (lysine acetyltransferase 2A): Potency 12589.3 nM
- HSPA8 (heat shock protein family A (Hsp70) member 8): IC50 27400.0 nM
- GZMB (granzyme B)
- HTT (huntingtin): Potency 5623.4 nM
- ESR1 (estrogen receptor 1): IC50 2161.56 nM
- ALOX15B (arachidonate 15-lipoxygenase type B): Potency 10000.0 nM
- VCP (valosin containing protein): IC50 5488.0 nM
- NFE2L2 (NFE2 like bZIP transcription factor 2): Potency 14581.0 nM
- BAZ2B (bromodomain adjacent to zinc finger domain 2B): Potency 50118.7 nM
- NPY1R (neuropeptide Y receptor Y1): EC50 9796.0 nM
- HPGD (15-hydroxyprostaglandin dehydrogenase): Potency 35481.3 nM
- KDM4A (lysine demethylase 4A): Potency 79432.8 nM
- THRB (thyroid hormone receptor beta): Potency 44668.4 nM
